Set: GOBP_REGULATION_OF_POSTSYNAPTIC_MEMBRANE_POTENTIAL
Species: Homo sapiens
Database: MSigDB 2026.2.Hs, GO biological process
Description: regulation of postsynaptic membrane potential
Exact source: GO:0060078

Members (139):
- CHRNA4 (cholinergic receptor nicotinic alpha 4 subunit)
- GABRA2 (gamma-aminobutyric acid type A receptor subunit alpha2)
- P2RX5 (purinergic receptor P2X 5)
- GABRA5 (gamma-aminobutyric acid type A receptor subunit alpha5)
- P2RX4 (purinergic receptor P2X 4)
- CUX2 (cut like homeobox 2)
- GABRE (gamma-aminobutyric acid type A receptor subunit epsilon)
- EIF4A3 (eukaryotic translation initiation factor 4A3)
- P2RX1 (purinergic receptor P2X 1)
- BAIAP2 (BAR/IMD domain containing adaptor protein 2)
- P2RX3 (purinergic receptor P2X 3)
- PRKCZ (protein kinase C zeta)
- CHRNA6 (cholinergic receptor nicotinic alpha 6 subunit)
- GRIK2 (glutamate ionotropic receptor kainate type subunit 2)
- ABAT (4-aminobutyrate aminotransferase)
- STX1B (syntaxin 1B)
- BEGAIN (brain enriched guanylate kinase associated)
- ANO6 (anoctamin 6)
- SHANK1 (SH3 and multiple ankyrin repeat domains 1)
- GABRA6 (gamma-aminobutyric acid type A receptor subunit alpha6)
- CHRNA9 (cholinergic receptor nicotinic alpha 9 subunit)
- PRKAR1B (protein kinase cAMP-dependent type I regulatory subunit beta)
- WNT7A (Wnt family member 7A)
- CHRFAM7A (CHRNA7 (exons 5-10) and FAM7A (exons A-E) fusion)
- GRIA4 (glutamate ionotropic receptor AMPA type subunit 4)
- KCND2 (potassium voltage-gated channel subfamily D member 2)
- GRIA1 (glutamate ionotropic receptor AMPA type subunit 1)
- DRD4 (dopamine receptor D4)
- HCN1 (hyperpolarization activated cyclic nucleotide gated potassium channel 1)
- PRKN (parkin RBR E3 ubiquitin protein ligase)
- NPAS4 (neuronal PAS domain protein 4)
- TBC1D24 (TBC1 domain family member 24)
- ZMYND8 (zinc finger MYND-type containing 8)
- SLC8A3 (solute carrier family 8 member A3)
- GRIN2A (glutamate ionotropic receptor NMDA type subunit 2A)
- CHRNA1 (cholinergic receptor nicotinic alpha 1 subunit)
- GABRG3 (gamma-aminobutyric acid type A receptor subunit gamma3)
- GRIK3 (glutamate ionotropic receptor kainate type subunit 3)
- GRID2 (glutamate ionotropic receptor delta type subunit 2)
- CHRNB4 (cholinergic receptor nicotinic beta 4 subunit)
- GABRG2 (gamma-aminobutyric acid type A receptor subunit gamma2)
- CHRND (cholinergic receptor nicotinic delta subunit)
- TMEM25 (transmembrane protein 25)
- GSK3B (glycogen synthase kinase 3 beta)
- ADORA2A (adenosine A2a receptor)
- GABRB2 (gamma-aminobutyric acid type A receptor subunit beta2)
- SHANK3 (SH3 and multiple ankyrin repeat domains 3)
- GABRA1 (gamma-aminobutyric acid type A receptor subunit alpha1)
- CHRNA3 (cholinergic receptor nicotinic alpha 3 subunit)
- MEF2C (myocyte enhancer factor 2C)
- KCNA2 (potassium voltage-gated channel subfamily A member 2)
- CHRNA2 (cholinergic receptor nicotinic alpha 2 subunit)
- GABRB1 (gamma-aminobutyric acid type A receptor subunit beta1)
- ARRB2 (arrestin beta 2)
- GRM1 (glutamate metabotropic receptor 1)
- PTK2B (protein tyrosine kinase 2 beta)
- GRIK1 (glutamate ionotropic receptor kainate type subunit 1)
- NLGN4X (neuroligin 4 X-linked)
- GRM5 (glutamate metabotropic receptor 5)
- ADORA1 (adenosine A1 receptor)
- INSYN1 (inhibitory synaptic factor 1)
- HCRT (hypocretin neuropeptide precursor)
- APP (amyloid beta precursor protein)
- GABRA4 (gamma-aminobutyric acid type A receptor subunit alpha4)
- RIMS2 (regulating synaptic membrane exocytosis 2)
- AKT1 (AKT serine/threonine kinase 1)
- CHRNG (cholinergic receptor nicotinic gamma subunit)
- SYT1 (synaptotagmin 1)
- MAPK8IP2 (mitogen-activated protein kinase 8 interacting protein 2)
- RGS4 (regulator of G protein signaling 4)
- DLG4 (discs large MAGUK scaffold protein 4)
- GRIN2B (glutamate ionotropic receptor NMDA type subunit 2B)
- GRIN3A (glutamate ionotropic receptor NMDA type subunit 3A)
- GABRG1 (gamma-aminobutyric acid type A receptor subunit gamma1)
- GABRD (gamma-aminobutyric acid type A receptor subunit delta)
- NLGN1 (neuroligin 1)
- MET (MET proto-oncogene, receptor tyrosine kinase)
- CHRNB1 (cholinergic receptor nicotinic beta 1 subunit)
- GRIN3B (glutamate ionotropic receptor NMDA type subunit 3B)
- KCNK1 (potassium two pore domain channel subfamily K member 1)
- GLRA3 (glycine receptor alpha 3)
- GLRB (glycine receptor beta)
- NRXN1 (neurexin 1)
- NOS1 (nitric oxide synthase 1)
- GABRR2 (gamma-aminobutyric acid type A receptor subunit rho2)
- GRIN2C (glutamate ionotropic receptor NMDA type subunit 2C)
- KCNT1 (potassium sodium-activated channel subfamily T member 1)
- SLC8A2 (solute carrier family 8 member A2)
- P2RX2 (purinergic receptor P2X 2)
- GRIK5 (glutamate ionotropic receptor kainate type subunit 5)
- CHRNA5 (cholinergic receptor nicotinic alpha 5 subunit)
- DVL1 (dishevelled segment polarity protein 1)
- NLGN2 (neuroligin 2)
- STX1A (syntaxin 1A)
- CHRNE (cholinergic receptor nicotinic epsilon subunit)
- ADRB2 (adrenoceptor beta 2)
- PTEN (phosphatase and tensin homolog)
- MIR30B (microRNA 30b)
- CHRNA7 (cholinergic receptor nicotinic alpha 7 subunit)
- NPFF (neuropeptide FF-amide peptide precursor)
- MPP2 (MAGUK p55 scaffold protein 2)
- GRID1 (glutamate ionotropic receptor delta type subunit 1)
- GLRA2 (glycine receptor alpha 2)
- NTSR1 (neurotensin receptor 1)
- UNC13B (unc-13 homolog B)
- RGS7BP (regulator of G protein signaling 7 binding protein)
- P2RX7 (purinergic receptor P2X 7)
- GABRB3 (gamma-aminobutyric acid type A receptor subunit beta3)
- CHRNA10 (cholinergic receptor nicotinic alpha 10 subunit)
- TRPV1 (transient receptor potential cation channel subfamily V member 1)
- GRIK4 (glutamate ionotropic receptor kainate type subunit 4)
- GRIN1 (glutamate ionotropic receptor NMDA type subunit 1)
- PNOC (prepronociceptin)
- SLC17A7 (solute carrier family 17 member 7)
- GSK3A (glycogen synthase kinase 3 alpha)
- ELOVL4 (ELOVL fatty acid elongase 4)
- GRIA2 (glutamate ionotropic receptor AMPA type subunit 2)
- CHRNB3 (cholinergic receptor nicotinic beta 3 subunit)
- DRD2 (dopamine receptor D2)
- SLC1A7 (solute carrier family 1 member 7)
- GLRA1 (glycine receptor alpha 1)
- MTMR2 (myotubularin related protein 2)
- TMEM108 (transmembrane protein 108)
- CBLN1 (cerebellin 1 precursor)
- RELN (reelin)
- GRIN2D (glutamate ionotropic receptor NMDA type subunit 2D)
- LRRK2 (leucine rich repeat kinase 2)
- SLC29A1 (solute carrier family 29 member 1 (Augustine blood group))
- RAB3GAP1 (RAB3 GTPase activating protein catalytic subunit 1)
- CHRM1 (cholinergic receptor muscarinic 1)
- SSH1 (slingshot protein phosphatase 1)
- INSYN2A (inhibitory synaptic factor 2A)
- GABRA3 (gamma-aminobutyric acid type A receptor subunit alpha3)
- NLGN3 (neuroligin 3)
- P2RX6 (purinergic receptor P2X 6)
- GRIA3 (glutamate ionotropic receptor AMPA type subunit 3)
- RIMS1 (regulating synaptic membrane exocytosis 1)
- RGS7 (regulator of G protein signaling 7)
- CHRNB2 (cholinergic receptor nicotinic beta 2 subunit)
